# myelination

Organism: Macaca mulatta
Source: Gene Ontology annotations
Aspect: biological process
Evidence codes: IBA biological aspect of ancestor; IEA electronic annotation

The process in which myelin sheaths are formed and maintained around neurons. Oligodendrocytes in the brain and spinal cord and Schwann cells in the peripheral nervous system wrap axons with compact layers of their plasma membrane. Adjacent myelin segments are separated by a non-myelinated stretch of axon called a node of Ranvier.

Genes annotated directly (6):
- MAL (mal, T cell differentiation protein): involved in, IBA
- MBP (myelin basic protein): involved in, IBA
- GAL3ST1 (galactose-3-O-sulfotransferase 1): involved in, IBA
- MPZ (myelin protein zero): involved in, IBA; IEA
- BCAS1 (brain enriched myelin associated protein 1): involved in, IBA; IEA
- CNTNAP1 (contactin associated protein 1): involved in, IBA; IEA

Genes annotated directly: involved in, IEA (19):
- ERBB3 (erb-b2 receptor tyrosine kinase 3)
- GRB2 (growth factor receptor bound protein 2)
- TNFRSF21 (TNF receptor superfamily member 21)
- RAF1 (Raf-1 proto-oncogene, serine/threonine kinase)
- HRAS (HRas proto-oncogene, GTPase)
- MAPK3 (mitogen-activated protein kinase 3)
- MAP2K1 (mitogen-activated protein kinase kinase 1)
- ZNF24 (zinc finger protein 24)
- TMEM163 (transmembrane protein 163)
- CNTN1 (contactin 1)
- SLC8A3 (solute carrier family 8 member A3)
- SOS1 (SOS Ras/Rac guanine nucleotide exchange factor 1)
- ACER3 (alkaline ceramidase 3)
- EIF2B5 (eukaryotic translation initiation factor 2B subunit epsilon)
- OLIG2 (oligodendrocyte transcription factor 2)
- MAPK1 (mitogen-activated protein kinase 1)
- EIF2B4 (eukaryotic translation initiation factor 2B subunit delta)
- EIF2B2 (eukaryotic translation initiation factor 2B subunit beta)
- ADGRG6 (adhesion G protein-coupled receptor G6)

Further genes annotated to more specific terms (30):
ABCD1, ABCD2, ARHGEF10, B4GALT5, B4GALT6, CD9, CLU, CNP, DAG1, DEGS1, FA2H, GPM6B, LGI4, MIOS, MYOC, MYRF, NCMAP, NDRG1, PALS1, PI4KA, PLEC, PLP1, PMP22, PRX, SIRT2,
SOD1, SOX10, TENM4, TPPP, UGT8

Identifier: GO:0042552
Parent terms: is a axon ensheathment
Child terms with annotated genes: central nervous system myelination (12); myelination in peripheral nervous system (14); myelin assembly (10); myelin maintenance (12)
